Regulator: E2F5 (E2F transcription factor 5)
Species: Homo sapiens
Database: RegNetwork

Targets (946):
AARSD1, ABHD10, ACBD6, ACTL10, ACTMAP, ADAMTS19, ADCY1, ADCY10, ADM, ADRM1, AFG2B, AGBL5, AHDC1, AIF1L, AKAP13, ALDOA, ALKBH5, ALOXE3, AMIGO1, AMIGO3, AMPD2, ANAPC15, ANKRD13D, ANO8, ANTKMT,
AP1S1, AP4M1, APBB2, APIP, APOM, APPL1, ARF3, ARF5, ARHGAP1, ARHGAP11A, ARHGAP36, ARHGAP6, ARHGEF9, ARID1A, ARL6IP6, ARMC5, ARRDC3, ARSJ, ASTN1, ATAD1, ATF5, ATF7, ATL3, ATP10A, ATP2C2,
ATP5PB, ATP5PF, ATP8B5P, ATPAF1, B3GALT6, B4GALT1, BABAM2, BACH1, BAHCC1, BAP1, BARX1, BCL6B, BHLHE23, BMP15, BMPR1B, BRD2, BRD7, BROX, BRPF1, BRPF3, BRSK2, BSPRY, BTBD10, C17orf67, C2CD2L,
C2CD4C, C4orf33, C6orf52, CA2, CACHD1, CADPS, CAMK2A, CAMK2B, CAMK2N2, CAP1, CAPRIN1, CARMIL2, CASC15, CASP8AP2, CATSPERD, CBFA2T2, CBLB, CBX1, CBX3, CBX5, CBX6, CBX8, CCDC12, CCDC121, CCDC59,
CCDC85C, CCNT1, CCNT2, CCT3, CCT6B, CD151, CDC25A, CDC42BPA, CDC6, CDCA7, CDH16, CDH2, CDK5R1, CDKN1B, CDX4, CELF4, CENPM, CES4A, CFAP57, CFL1, CHCHD7, CHMP2A, CHMP4A, CHRD, CHRDL1,
CHRM4, CHST11, CHST14, CIDECP1, CIMAP1B, CLIC1, CLK2, CLK3, CLPX, CLTA, CNBP, CNNM1, CNNM3, CNOT10, CNOT6L, CNOT9, COG8, COLGALT1, COPS6, CPNE5, CRABP1, CRADD, CRAMP1, CREBBP, CREG1,
CREG2, CRELD2, CRIM1-DT, CSDE1, CSNK2B, CSRNP1, CSRP2, CSTF2T, CTCF, CTDNEP1, CTDSP1, CTDSPL, CTNNB1, CYP19A1, CYP2R1, DACT2, DAXX, DCTN3, DCTPP1, DDX21, DDX42, DEK, DENR, DHRS3, DHX30,
DHX40, DHX9, DIAPH1, DIDO1, DLEU1, DLG3, DLL4, DMC1, DNAH6, DNAJB14, DNAJC11, DNAJC9-AS1, DNMT1, DOCK9, DTL, DUOXA2, DUSP29, DUSP4, DYRK1A, DZIP1L, E2F1, E2F3, ECEL1, ECPAS, EDEM3,
EFCAB5, EFCAB7, EFNB1, EHBP1, EHD1, EIF4A1, EIF4A2, EIF5A, ELAVL4, EMC3, EMC6, EML2-AS1, EML6, EN2, ENDOD1, ENKD1, EP300, EPHB3, EPM2AIP1, EPO, EPS15L1, ERBIN, ERF, ERH, ERI3,
ESYT1, ETF1, ETS1, EXT1, FABP5P3, FAM76B, FANCD2OS, FANCF, FANCG, FARS2, FBLN1, FBRSL1, FBXO2, FBXO9, FBXW4, FCHSD1, FECH, FEZF1, FHOD1, FOXL3-OT1, FOXRED1, FPGT, FPGT-TNNI3K, FSHR, FUS,
FUT2BP, FZD9, GAD1, GAL3ST4, GALNT11, GALR2, GAMT, GAPDH, GARRE1, GATA1, GATA3-AS1, GBX2, GCH1, GDE1, GEN1, GGA1, GGPS1, GHRH, GIN1, GINS1, GLB1L2, GLCE, GLI2, GLRA3, GLUD1,
GLYR1, GMNN, GMPPB, GNAO1-AS1, GNB3, GNB5, GON4L, GPAA1, GPR158, GPR19, GPRC5B, GRIN3A, GRM7, GRWD1, GTF3C2, GTPBP1, H2AC11, H2AC12, H2AC13, H2AX, H2AZ1, H2BC11, H2BC17, H2BC3, H2BC4,
H3-3A, H3C10, H3P6, HAMP, HAPSTR1, HAT1, HAUS8, HCFC1, HCN3, HCN4, HDAC8, HES7, HIRA, HMGA1, HMGB2, HNRNPA0, HNRNPD, HNRNPDL, HNRNPUL1, HORMAD1, HOTTIP, HOXA-AS3, HOXA10, HOXB7, HOXB9,
HOXC10, HOXC12, HS3ST3B1, HS6ST1, HS6ST3, HTR7, HUS1B, IDH3G, IER5L, IFT43, IGF1R, IGF2, IGF2BP1, IGF2R, IGFBP3, IL1RAPL1, IL4I1, ILF3-DT, ING2, INSM1, IPO11, IPO4, IRX5, ITGA3, ITGB1BP2,
ITPR1, JUN-DT, KANSL1, KANSL3, KCNA3, KCNA7, KCNC1, KCND2, KCNQ3, KCNQ4, KCNRG, KCNS2, KDM6A, KIAA0825, KIAA1143, KIRREL1, KLF9, KLHDC1, KLHDC3, KLHL35, KMT5A, KRT19, LACTB2-AS1, LAMTOR1, LATS2,
LGI2, LHX2, LHX3, LIN28B, LIN37, LIN52, LIN54, LIN7A, LINC00114, LINC00466, LINC00473, LINC00602, LINC00629, LINC00933, LINC00938, LINC01116, LINC01124, LINC01126, LINC01619, LMAN2, LMNA, LOC100132215, LOC100133315, LOC150776, LOC283856,
LOC285074, LOC728392, LOXL2, LPAR2, LPL, LRCH3, LRRC36, LRRC4, LRRC4C, LRRFIP1, LRTOMT, LSG1, LTBP4, LTN1, LURAP1L, MACIR, MAFA, MAMSTR, MAP3K7, MAP7D1, MAPK8IP3, MAPT, MAPT-IT1, MBD2, MBNL1,
MCF2L, MCFD2, MCIDAS, MCM10, MCM3, MCM4, MCM5, MCM6, MCM7, MCMBP, MDGA1, MEIS1-AS3, MELK, MEPCE, METTL15, METTL3, MGC12916, MIMT1, MIR1227, MIR124-2HG, MIR1244-1, MIR1244-2, MIR1244-3, MIR1247, MIR1248,
MIR1282, MIR129-2, MIR1306, MIR130A, MIR17, MIR17HG, MIR18A, MIR1914, MIR1915, MIR1915HG, MIR196A2, MIR196B, MIR19A, MIR19B1, MIR20A, MIR218-1, MIR26B, MIR3143, MIR3615, MIR3618, MIR378D2, MIR3917, MIR4738, MIR4751, MIR4781,
MIR618, MIR636, MIR9-2HG, MIR92A1, MIR935, MIRLET7I, MIS12, MORC4, MORF4L1, MPPED2, MRFAP1, MRPL24, MRPL49, MRTO4, MSH3, MSH6, MUM1, MXD3, MYBL2, MYC, MYCN, MYCNOS, MYL3, MYOZ3, MZB1,
MZT1, N4BP2L1, NAA50, NALF1, NASP, NBEAL2, NCBP2, NDC1, NDUFC1, NECTIN1, NECTIN3-AS1, NELL2, NES, NETO1, NFATC2IP, NFATC4, NFIL3, NFYC-AS1, NHERF1, NHLRC2, NINL, NIPBL, NKD2, NKX2-4, NKX6-2,
NLGN2, NLGN3, NMT2, NOG, NOL4L, NOLC1, NOTCH2, NOTCH2NLA, NPAS3, NPR3, NPY1R, NR2C2AP, NR2F1, NR6A1, NRGN, NRK, NSD3, NSF, NSFL1C, NSFP1, NTRK3, NUP153, NUP155, NUP62, NXT2,
OARD1, OGFOD2, OPRM1, OR2C1, ORC2, OTUD7B, OTX1, OTX2, OVOL2, OXR1, P2RX3, PABIR2, PABPC1, PAGR1, PAK6-AS1, PAN2, PANK2, PARD3, PARD6B, PATL1, PAX6, PCDH18, PCDH7, PCDHB10, PCDHGA9,
PCDHGC3, PCNA, PCNA-AS1, PCSK1, PCSK2, PDCD7, PDE4B, PDGFA, PEG3, PEX12, PGAP1, PHC1, PHF5A, PHKB, PHOX2A, PHOX2B, PHYHIPL, PIGF, PIGN, PIGV, PIM1, PIMREG, PIP4K2B, PKMYT1, PLA2G15,
PLCL2, PLEKHH3, PLEKHJ1, POLA2, POLD2, POLD3, POLR1G, POLR2M, POLR3GL, POU4F1, PPCS, PPIE, PPIG, PPM1D, PPP1R12B, PPP1R7, PPP1R9B, PPP3CA, PPP6R3, PPRC1, PRDM6, PRDM8, PRKCE, PRLHR, PROB1,
PRODH, PRORP, PROX1, PRPF38A, PRPS2, PRR12, PRR14L, PRR36, PRRC2C, PRRG3, PRRT2, PTBP3, PTH2, PTMA, PTPN14, PTPRB, PTPRK, PTPRZ1, PXMP2, RAB11B, RAB11FIP3, RAB11FIP5, RAB3GAP1, RABEP1, RABL6,
RAD23A, RAD51, RAI1, RANBP1, RASAL2, RASGRP3, RASSF4, RB1, RBL1, RBL2, RBM12B-AS1, RBM22, RBM26-AS1, RBM28, RBPMS-AS1, RCOR2, REEP1, REL-DT, RET, RGMA, RHCE, RHD, RHOBTB1, RHOC, RIMS2,
RIPOR1, RNF168, RNF227, RPA2, RPL15, RPL29, RPL36AL, RPS20, RPS6, RSBN1, RSBN1L, RSRC2, RTBDN, RTKN, RTN4R, RUFY4, RUMY1, RUMY2, RUMY4, RUNDC1, RUSC1, SALL1, SAP30, SAP30BP, SAP30L,
SAYSD1, SCAI, SCARNA11, SCN8A, SCRT2, SCUBE3, SCX, SCYL3, SDC1, SEBOX, SEH1L, SEMA6D, SENP1, SEPTIN8, SESN1, SETD1B, SETD2, SEZ6, SEZ6L2, SFT2D3, SGCZ, SHB, SHROOM4, SIK2, SIM2,
SIVA1, SIX5, SLC10A7, SLC12A2, SLC16A2, SLC16A6, SLC1A5, SLC20A1, SLC22A23, SLC25A20, SLC25A31, SLC25A32, SLC30A1, SLC35A3, SLC39A14, SLC41A1, SLC4A2, SLC6A2, SLC6A4, SLITRK1, SMAD2, SMAD3, SMAD4, SMARCE1, SMC3,
SMC4, SMCHD1, SMG6, SMIM32, SMIM5, SMS, SNAR-F, SNORA29, SNORA37, SNORA4, SNORA48, SNORA63, SNORA67, SNORA81, SNORD10, SNORD12, SNORD12B, SNORD12C, SNORD2, SNORD54, SNTA1, SORCS2, SORL1, SOX15, SOX3,
SOX4, SOX9, SP3, SP6, SP8, SPACDR, SPCS3, SPHK1, SPMIP1, SPOCK3, SPRY2, SPSB1, SRCAP, SRP68, SRRM1, SRSF1, SRSF2, SRSF7, SSBP3, SSBP4, ST7, ST7-OT4, STAG1, STAG2, STAT5B,
STK35, STMN1, STOML2, STUM, STX5, SUGP1, SULT4A1, SUMO2, SUMO3, SUV39H1, SV2B, SV2C, SYNE1, SYNGR3, SYP, TACC3, TACR3, TADA3, TAF7, TAFA4, TAP1, TAS2R38, TASOR, TBX19, TCEAL5,
TCEANC2, TCF4, TCP1, TENT4A, TEPSIN, TERF2IP, TEX9, TFAP4, TFDP1, TGFBR1, THAP4, THEM6, TJP3, TLE3, TLL1, TLL2, TMEM108, TMEM132E, TMEM132E-DT, TMEM143, TMEM179B, TMEM187, TMEM200B, TMEM245, TMEM256,
TMEM256-PLSCR3, TMEM53, TMEM60, TMEM80, TMEM92, TMPO, TMX2, TMX2-CTNND1, TNXB, TOMM40, TP53I13, TPBGL, TPT1-AS1, TRA2B, TRADD, TRAF3, TRAPPC11, TRAPPC9, TRIM37, TRIM39, TRIM39-RPP21, TRIP10, TRIP12, TRMT13, TRMT6,
TSC22D1-AS1, TSPAN7, TTI1, TUBB, TUFT1, TUG1, TXNDC11, TYMP, TYRO3, UBC, UBE2D3, UBE2M, UBE2S, UBR7, UCK1, UHRF1, UNCX, UNG, USP2, USP44, USP49, UTP4, UXS1, UXT-AS1, VAC14,
VAMP3, VAT1, WBP2NL, WDR62, WNK1, WNT5A, WNT9A, WRAP73, XIAP, XKR5, XKR7, XPO1, XPO7, XRCC1, XRCC6, YBX2, YTHDC1, YY1, ZACN, ZBTB22, ZBTB4, ZCCHC3, ZDHHC17, ZEB1, ZEB2-AS1,
ZFAS1, ZFX, ZGRF1, ZIC4, ZIM2, ZMAT1, ZNF180, ZNF280D, ZNF384, ZNF444, ZNF503-AS2, ZNF516, ZNF524, ZNF574, ZNF644, ZNF653, ZNF771, ZNF804A, ZNF830, ZRANB2-AS1, ZRANB3
